Organism: Homo sapiens
Source: Enrichr library Jensen COMPARTMENTS
Set type: proteins located in a subcellular compartment
Resource: http://compartments.jensenlab.org/

Genes (329):
AAK1 ABCA1 ABCB4 ACE2 ACKR3 ADAM17 ADCY1 ADCY2 ADCYAP1R1 ADGRG1 AKAP6 AMN ANGPT1 ANK2 ANXA13 AP1S1 AP1S2 AP1S3 AP2A1 AP2A2 AP2B1 AP2M1 AP2S1 AP4B1 AP4E1
AP4S1 APP ARID3A ARID3C ARRB1 ARRB2 ATAT1 ATP1A1 ATP1A2 ATP1B1 ATP1B3 ATP2B1 ATP2B4 BACE1 BCL10 BIRC2 BIRC3 BMPR2 BSG BST2 BTK CAPN2 CARD11 CASP3 CASP8
CAV1 CAV2 CAV3 CAVIN1 CAVIN2 CAVIN3 CBL CBLB CBLC CD14 CD1A CD226 CD36 CD4 CD46 CD48 CD55 CD79A CDH1 CDH13 CDH15 CDH2 CDHR5 CEMIP CFLAR
CLIP3 CLN3 CLTA CLTB CLTC CLTCL1 CNR1 CNTN1 CORO1C CRB2 CRIPTO CSK CTNNA1 CTNNB1 CTSD CTTN CUBN CXADR DAB2 DAG1 DAPK3 DLC1 DLG1 DLL1 DMD
DNM1L DNM2 DPP4 EDNRB EEF2 EFHD2 EFNA5 EFNB1 EGFR EHD2 EIF5A EMP2 EPHB1 EPN1 EPN3 EPS15 EPS15L1 EQTN ERLIN2 EZR F2R FADD FAIM2 FAM170B FAS
FASLG FCHO1 FCHO2 FLOT1 FLOT2 FNBP1 FURIN GHSR GJA1 GNAI1 GNAI2 GNAI3 GPM6B GPRC5B GRIP1 HCK HDAC6 HIP1R HK1 HMOX1 HPSE HSPD1 HTR2A HYAL2 ICAM1
IKBKB INPP5D INPP5F INSR IQGAP1 IRS1 ITGA1 ITGB1 ITLN1 ITSN1 JAK2 KCNA3 KCNA5 KCND2 KCNE1 KCNE3 KCNMA1 KCNQ1 KDR KIF18A KIRREL1 KRAS LAMTOR1 LAMTOR2 LAMTOR3
LAMTOR4 LAMTOR5 LAT LAT2 LCK LCP2 LDHB LDLR LIPE LRP1 LRP10 LRP12 LRP2 LRP3 LRP4 LRP8 LRRK2 LTB4R LYN MAL MALL MAPK1 MAPK3 MLC1 MYADM
MYO1A MYO1C MYO1D MYO6 MYOF NECAP1 NECAP2 NFAM1 NHERF1 NOS1 NOS3 NPC1 NPHS2 NTSR1 NUP62 OCRL OLR1 OPRD1 OPRM1 P2RX1 P2RX3 P2RY12 PACSIN2 PAG1 PARK7
PDZK1 PGK1 PI4K2A PICALM PIKFYVE PLLP PLSCR1 PLVAP PODXL POPDC1 PPP2R1B PPT1 PRKACA PRKAR1A PRKAR2A PRKAR2B PRKCZ PRNP PSEN1 PTCH1 PTGIS PTGS2 PTK2B PTPRC RAB35
RAB5A RAMP2 RANGRF RAP2B REPS1 RET RFTN1 RFTN2 RGMB RGS19 RHOQ RIPK1 RIT2 RTN4RL1 RTN4RL2 S1PR1 SCARB1 SCN5A SDC4 SDCBP SELE SERPINH1 SGCA SGIP1 SH3BP4
SHH SLC18A3 SLC22A6 SLC2A1 SLC2A4 SLC34A1 SLC6A2 SLC6A3 SLC6A4 SLC9A1 SMPD2 SMURF2 SNAP91 SORBS1 SORT1 SPRED1 SRC STAT6 STOM STOML2 STOML3 STX12 SULF1 SYNJ1 SYNJ2
TEK TF TFRC TGFBR1 TGFBR2 THY1 TLR1 TLR2 TLR6 TMEM190 TNF TNFRSF1A TNFRSF1B TNK2 TNR TRADD TRAF2 TRIP11 TRPC4 TRPC5 TRPM8 UNC5A UNC5B VCL VDAC1
VDAC2 VLDLR XPO1 ZP3

Gene list: Membrane region
